Organism: Homo sapiens
Source: Enrichr library PheWeb 2019
Set type: genes mapped to variants associated with a trait
Resource: http://pheweb.sph.umich.edu/

Genes (15):
- AC092850.1
- GNAI1 (G protein subunit alpha i1)
- KLHL32 (kelch like family member 32)
- MREG (melanoregulin)
- NCAM2 (neural cell adhesion molecule 2)
- NXPH1 (neurexophilin 1)
- PCDH15 (protocadherin related 15)
- PDGFRL (platelet derived growth factor receptor like)
- PPFIA2 (PPFI scaffold protein A2)
- PPM1H (protein phosphatase, Mg2+/Mn2+ dependent 1H)
- PTGR2 (prostaglandin reductase 2)
- SATB1 (SATB homeobox 1)
- SLC39A11 (solute carrier family 39 member 11)
- TBC1D5 (TBC1 domain family member 5)
- TNFRSF8 (TNF receptor superfamily member 8)

Gene set: Arthropathy associated with neurological disorders
